Carcinoma Of Vulva
Homo sapiens, Harmonizome dataset DisGeNET Gene-Disease Associations

Link: https://www.disgenet.org/browser/0/1/0/C0677055
Set type: disease
Association: gene-disease associations curated from genetic association studies
Measurement: genetic association by data aggregation from genome-wide association and other genetic association studies

Genes (66):
CCND1 LAMTOR2 DCN GSTM2 PTEN SF3B6 JUP TP63 CASP3 ROCK1 BCL2 TNF KIT CDKN2A IL2 CA12 THBS1 RB1 CD274 MLH1 SEC62 CCNB1 RPP14 PDXP S100B
WRN CDK1 EGFR TP53 CLDN7 CD83 CRISP2 NOS3 IL1RN FBXW7 CLDN3 CHEK1 S100A1 CLDN1 RPE65 PLXDC2 CKAP4 ICOS GSTM1 PTGS2 SUB1 HBG2 ABO IL1B SMUG1
GNB3 CDK2AP2 SPZ1 CLDN5 MSH2 CD44 PRSS55 S100A9 MDM2 CD1A IL1A KRT19 CA9 LTA CYP2D6 UVRAG
